Gene group: Mitochondrial respiratory chain complex iii assembly factors (MCIII-AF)
Species: Drosophila melanogaster
Database: FlyBase gene groups
Identifier: FBgg0002034
Parent terms: subgroup of Mitochondrial respiratory chain complex assembly factors (MC-AF)

Members (9):
Bcs1 CG15386 CG30373 CG34150 CG46459 sloth1 sloth2 Ttc19 Uqcc1
